# regulation of reactive oxygen species metabolic process

Organism: Gallus gallus
Source: Gene Ontology annotations
Aspect: biological process
Evidence codes: IBA biological aspect of ancestor; IEA electronic annotation

Any process that modulates the frequency, rate or extent of reactive oxygen species metabolic process.

Genes annotated directly (2):
- COQ7 (coenzyme Q7, hydroxylase): involved in, IBA
- PID1 (phosphotyrosine interaction domain containing 1): involved in, IBA; IEA

Genes annotated directly: involved in, IEA (10):
EIF6 LRRK2 CYP1B1 BCO2 FOXM1 PARK2 PARL STK17A RNF41 PINK1

Further genes annotated to more specific terms (33):
- A0A8V0XYT9
- ABCD2 (ATP binding cassette subfamily D member 2)
- AGT (angiotensinogen)
- ALOX5 (arachidonate 5-lipoxygenase)
- ARG2 (arginase 2)
- ATP7A (ATPase, Cu++ transporting, alpha polypeptide)
- BRCA1 (BRCA1 DNA repair associated)
- CBR3 (carbonyl reductase 3)
- CD36 (CD36 molecule)
- CYBA (cytochrome b-245 alpha chain)
- DCXR (dicarbonyl and L-xylulose reductase)
- FAS (Fas cell surface death receptor)
- FBLN5 (fibulin 5)
- GCH1 (GTP cyclohydrolase 1)
- GRB2 (growth factor receptor bound protein 2)
- HIF1A (hypoxia inducible factor 1 alpha subunit)
- HVCN1 (hydrogen voltage gated channel 1)
- ITGB2 (integrin subunit beta 2)
- MAPK14 (mitogen-activated protein kinase 14)
- NFE2L2 (nuclear factor, erythroid 2 like 2)
- NOXA1 (NADPH oxidase activator 1)
- PARK7 (Parkinsonism associated deglycase)
- PAX2 (paired box 2)
- PDGFRB (platelet derived growth factor receptor beta)
- PIKFYVE (phosphoinositide kinase, FYVE-type zinc finger containing)
- SIRT2 (sirtuin 2)
- SIRT5 (sirtuin 5)
- SLC25A33 (solute carrier family 25 member 33)
- SYK (spleen associated tyrosine kinase)
- TGFBR2 (transforming growth factor beta receptor 2)
- THBS1 (thrombospondin 1)
- TLR4 (toll like receptor 4)
- ZC3H12A (zinc finger CCCH-type containing 12A)

Identifier: GO:2000377
Synonyms: regulation of reactive oxygen species metabolism; regulation of ROS metabolic process
Parent terms: is a regulation of metabolic process
Regulates: regulates reactive oxygen species metabolic process
Child terms with annotated genes: regulation of hydrogen peroxide metabolic process (1); regulation of superoxide metabolic process (7); regulation of reactive oxygen species biosynthetic process (13); negative regulation of reactive oxygen species metabolic process (9); positive regulation of reactive oxygen species metabolic process (19)
